Disease: Pelger-Huet Anomaly
Species: Homo sapiens
Database: DisGeNET, all sources
UMLS: C0030779
Class: Disease or Syndrome

Score 0.3 or more (1):
LBR

Score below 0.1, mostly text-mined (24):
- NR3C2 (nuclear receptor subfamily 3 group C member 2)
- NBAS (NBAS subunit of NRZ tethering complex)
- REN (renin)
- SCNN1G (sodium channel epithelial 1 subunit gamma)
- SCNN1A (sodium channel epithelial 1 subunit alpha)
- SCNN1B (sodium channel epithelial 1 subunit beta)
- ASIC5 (acid sensing ion channel subunit family member 5)
- ALAD (aminolevulinate dehydratase)
- CA12 (carbonic anhydrase 12)
- GH1 (growth hormone 1)
- HMBS (hydroxymethylbilane synthase)
- IL1A (interleukin 1 alpha)
- IL2 (interleukin 2)
- LMNA (lamin A/C)
- MARS1 (methionyl-tRNA synthetase 1)
- MPO (myeloperoxidase)
- POMC (proopiomelanocortin)
- RELA (RELA proto-oncogene, NF-kB subunit)
- SYT1 (synaptotagmin 1)
- TNF (tumor necrosis factor)
- TP53 (tumor protein p53)
- SELENBP1 (selenium binding protein 1)
- GORASP1 (golgi reassembly stacking protein 1)
- WNK1 (WNK lysine deficient protein kinase 1)
